# congestive heart failure

Organism: Rattus norvegicus
Source: Rat Genome Database disease ontology annotations
Evidence codes: IAGP association of genotype and phenotype; IDA direct assay; IEP expression pattern; IMP mutant phenotype; ISO sequence orthology; ISS sequence or structural similarity

A heart disease that is characterized by any structural or functional cardiac disorder that impairs the ability of the heart to fill with or pump a sufficient amount of blood throughout the body.

Genes annotated directly (406):
- Abcg2: ISO from CTD PMID:36071497
- Acaa1b: ISO from CTD PMID:26670611
- Acaca: ISO from CTD PMID:26670611
- Acads: ISO from CTD PMID:30827304
- Acan: IEP PMID:24595230
- Ace: IMP PMID:19620082; IMP PMID:22123369; ISO from CTD PMID:18586661 | treatment, IEP PMID:15894569
- Ace2: ISO from CTD PMID:25973029; ISO PMID:32227090; ISS from MouseDO
- Acly (ATP citrate lyase): ISO from CTD PMID:26670611
- Actn2: ISO from ClinVar PMID:25741868
- Adam17: treatment, IEP PMID:22628376
- Adipoq: ISO PMID:18192035; ISO from CTD PMID:19367012; ISO PMID:22032915
- Adm: IDA PMID:12623952
- Adra2c: ISO from CTD PMID:12374873; ISO PMID:12374873
- Adrb1: IMP PMID:19587314; ISO from CTD PMID:12374873; ISO PMID:14502278
- Adrb2: IDA PMID:19587314; IEP PMID:20185685
- Adrb3: IEP PMID:21549119; ISO PMID:11273992; ISO from CTD PMID:15009959
- Ager: severity, ISO PMID:20685687
- Agt (angiotensinogen): ISO from CTD PMID:12025466 | onset, ISO PMID:17145981 | severity, ISO PMID:24465706 | treatment, IEP PMID:21963897
- Agtr1a: ISO from CTD PMID:17208988 | treatment, IMP PMID:21963897
- Agtr2: IEP PMID:18768398; IEP PMID:21963897
- Agxt2 (alanine-glyoxylate aminotransferase 2): ISO PMID:27423328
- Akap6: ISO PMID:24812305
- Akap9: ISO from ClinVar PMID:25741868
- Alb: ISO from CTD PMID:11771600 | disease progression, ISO PMID:22158777
- Alox12: IEP PMID:15623566
- Alox15 (arachidonate 15-lipoxygenase): IEP PMID:16497176; ISO PMID:19546247 | treatment, IEP PMID:34958945
- Alpk3: ISO from ClinVar PMID:28492532
- Ampd1: susceptibility, ISO PMID:10086964; ISO PMID:15135700
- Ank2: ISO from ClinVar PMID:25741868
- Ankrd23 (ankyrin repeat domain 23): ISO PMID:15238456
- Aoc3: severity, ISO PMID:11052858
- Apcs: ISO from CTD PMID:16129801
- Apln: IDA PMID:17055480; IEP PMID:17119870; ISO PMID:16263185
- Apoa1: ISO PMID:17517342
- Apoc1 (apolipoprotein C1): ISO from CTD PMID:26670611
- Apoe: ISO PMID:9787187
- Arg2: ISO from CTD PMID:36071497
- Arrb1: treatment, IMP PMID:21232674
- Atp1a3: ISO from CTD PMID:18418421
- Atp2a1: ISO from CTD PMID:19776660
- Atp2a2: IDA PMID:21691940; ISO from CTD PMID:19776660
- Avp: ISO from CTD PMID:18179782
- Avpr2: ISO from CTD PMID:12145768
- Bambi: ISO from CTD PMID:29394407
- Bax: treatment, IEP PMID:18097624; IEP PMID:29746994
- Bcl2: treatment, IEP PMID:18097624; IEP PMID:29746994
- Becn1 (beclin 1): treatment, IEP PMID:18619688
- Birc5: IEP PMID:16257070
- Bnip3: treatment, IMP PMID:23508759
- Cacna1c: ISO from ClinVar PMID:25741868
- Casp1: ISO PMID:17303764
- Casp12: IEP PMID:18787714 | treatment, IEP PMID:27346262
- Casp3 (caspase 3): treatment, IEP PMID:29746994
- Casq2: IEP PMID:21565973
- Cat: ISO PMID:10618301; ISO from CTD PMID:16105639
- Cbl (Cbl proto-oncogene): ISO PMID:24583314 | disease progression, ISO PMID:33779075
- Ccl2: IEP PMID:12950323; ISO from CTD PMID:29959987
- Ccn1: severity, ISO PMID:30045012
- Ccn2: ISO from CTD PMID:17229371
- Ccna2: ISO PMID:16820573
- Ccnt1: ISO PMID:15297879
- Ccr2: ISO PMID:12719858
- Cd40lg: ISO PMID:15716285
- Cdh2: ISO from ClinVar PMID:25741868
- Cdk9: ISO PMID:15297879
- Cfd: ISO from CTD PMID:26670611
- Cflar: ISO PMID:11033112
- Chdh: ISO from CTD PMID:36071497
- Chek2: ISO PMID:12702777
- Chi3l1: ISO PMID:19961288
- Chrm4: IEP PMID:16497176
- Chrna4 (cholinergic receptor nicotinic alpha 4 subunit): IEP PMID:16497176
- Cidea (cell death-inducing DFFA-like effector a): ISO from CTD PMID:26670611
- Corin: IEP PMID:15155264; IEP PMID:15191894
- Creb1: treatment, IDA PMID:34373768
- Crp: ISO from CTD PMID:16360360
- Crym: ISO from CTD PMID:36071497
- Cs: IDA PMID:23099843; ISO from CTD PMID:8922916 | severity, IDA PMID:7484170 | treatment, IEP PMID:28492791
- Csf2: ISO from CTD PMID:11732872
- Csf3: ISO from CTD PMID:15585077
- Cst3: susceptibility, ISO PMID:19539088
- Cx3cr1: IEP PMID:24036597
- Cxcl2: ISO from CTD PMID:22352330
- Cybb: ISO from CTD PMID:20304815
- Cyp11b2 (cytochrome P450, family 11, subfamily b, polypeptide 2): IEP PMID:19571523
- Cyp1a2: treatment, IEP PMID:34958945
- Cyp4f5: IEP PMID:16497176
- Ddr1: IEP PMID:16497176
- Dio3: IEP PMID:18259611
- Dmd: IMP PMID:41502415
- Dmd<em1Gene>: IMP PMID:41502415
- Dnmt1: IEP PMID:23573917
- Dot1l: ISO from ClinVar PMID:37827158
- Dstn (destrin, actin depolymerizing factor): ISO from CTD PMID:29394407
- Dynll1: IEP PMID:23832698
- Dyrk1a: treatment, IMP PMID:26067684
- Ece1: IEP PMID:9595392; IMP PMID:19596829; ISO PMID:11145756
- Edn1: IEP PMID:10199843; ISO from CTD PMID:11136700 | severity, ISO PMID:8149524 | treatment, ISO PMID:10973842
- Ednra: ISO from CTD PMID:28095452
- Ednrb: ISO from CTD PMID:28095452
- Elovl6: ISO from CTD PMID:26670611
- Endog: IEP PMID:17292393
- Eng: IEP PMID:20156938 | treatment, IDA PMID:20156938
- Ep300: ISO PMID:12724418
- Ephx2: ISO from CTD PMID:18443590
- Epo (erythropoietin): treatment, ISO PMID:20139114
- Erbb2: IEP PMID:10421602
- Erbb4: IEP PMID:10421602
- Esrra (estrogen related receptor, alpha): ISO PMID:21825219
- Eya4: ISO PMID:15735644
- Ezh2: disease progression, ISO PMID:33779075
- Fads1: treatment, IEP PMID:22796714
- Fads2: treatment, IEP PMID:22796714; IMP PMID:24284026
- Fas: ISO PMID:9367848 | treatment, IEP PMID:29746994
- Faslg: treatment, IEP PMID:29746994
- Fasn: ISO from CTD PMID:26670611
- Fbln5 (fibulin 5): ISO from CTD PMID:12189163
- Fip1l1: ISO from CTD PMID:28347583
- Fkbp1b: IEP PMID:17637193
- Fos: IEP PMID:15623567
- Fosl1: IEP PMID:15623567
- Foxc1: ISO PMID:16952980
- Foxc2: ISO PMID:16952980
- Foxo1 (forkhead box O1): ISO PMID:16952980
- Foxp1: ISO PMID:16952980
- Foxp4: ISO PMID:16952980
- Fth1: IEP PMID:18992754
- Fto: ISO PMID:29997116; ISO PMID:33748197 | treatment, ISO PMID:34728610; ISO PMID:36120562
- Fxyd1: IEP PMID:26668322
- Gatm: ISO from CTD PMID:16820567; ISO PMID:16820567
- Gcg: ISO from CTD PMID:7608802
- Gch1: treatment, IEP PMID:30878404
- Gdf15: ISO from CTD PMID:20855664
- Ghrl: ISO from CTD PMID:20572026
- Gnaq: ISS from MouseDO | disease progression, ISO PMID:17720980
- Gnb1: disease progression, ISO PMID:33779075
- Gp6: ISO PMID:27601054
- Gpx4: ISO from CTD PMID:20304815
- Grk1: IDA PMID:12456492
- Grk2: IEP PMID:9931137; ISO PMID:11331748; ISO PMID:26248277; 1 more | treatment, IEP PMID:29247373
- Grk3: severity, ISO PMID:22685168
- Grk5: ISO PMID:26248277 | severity, ISO PMID:22685168
- Grp: ISO PMID:1396815 | exacerbates, ISO PMID:30145817
- Gsk3b (glycogen synthase kinase 3 beta): ISO from CTD PMID:17901358
- H19: ISO from CTD PMID:36071497 | severity, ISO PMID:27317124
- Hamp: ISO PMID:21080339
- Hand2: ISO from CTD PMID:29394407
- Hif1a: IEP PMID:17582388; ISO from CTD PMID:15732037
- Hmgb1: ISO PMID:23708738 | treatment, IMP PMID:24204700
- Hmgcs2: ISO from CTD PMID:36071497
- Hmox1: ISO from CTD PMID:22352330 | treatment, IMP PMID:23592614
- Hoxa11-as: ISO PMID:27317124; ISO from CTD PMID:36071497
- Hp: treatment, IEP PMID:23494325
- Hrh2: susceptibility, ISO PMID:24655024
- Hsf1: IEP PMID:24285117
- Hspb1: ISO from CTD PMID:17481944
- Htr2a: IDA PMID:16002744
- Htr2b: IEP PMID:17936780; ISO from CTD PMID:19023134
- Ifit3: ISO from CTD PMID:36071497
- Ifng: ISO from CTD PMID:20938210
- Igf1: IEP PMID:12835956
- Il10: IEP PMID:28939262 | disease progression, IEP PMID:16461369 | treatment, IEP PMID:23778495
- Il17a: IEP PMID:19909738; IMP PMID:19527710
- Il1b: ISO from CTD PMID:15135663
- Il6: IDA PMID:18999900; IEP PMID:18280594; IEP PMID:28939262; 1 more
- Il6r: IEP PMID:17095650
- Inhba: IEP PMID:22884154 | severity, ISO PMID:14993131
- Ins2: ISO from CTD PMID:15628829
- Irx1: treatment, IDA PMID:31640472
- Itgb1: ISO from CTD PMID:11884376
- Kat8: ISO from CTD PMID:27768893
- Kcne1: IEP PMID:16497176; ISO PMID:17384445
- Kcnh2: ISO from ClinVar PMID:25741868
- Kcnk2: IEP PMID:25016242
- Kdm2a: ISO PMID:25181347
- Kmt2d: ISO from ClinVar PMID:22126750
- Lep: ISO PMID:18006469
- Lepr (leptin receptor): IAGP PMID:32710530; ISO PMID:18006469
- Lgals3: IEP PMID:15520318
- Lif: IEP PMID:20051627
- Lmna (lamin A/C): ISO from ClinVar PMID:11897440
- Lonp1: ISO from ClinVar PMID:25741868
- Lrrc10: ISO from CTD PMID:36071497
- Ltbp2: ISO PMID:22587491; ISO PMID:32478206
- Map2k1: ISO from CTD PMID:36071497
- Map2k7 (mitogen activated protein kinase kinase 7): ISO from CTD PMID:21284947
- Map3k5: ISO PMID:17562954
- Map3k7: ISO PMID:10802712; ISO PMID:25278099 | treatment, ISO PMID:26706286
- Mapk10: ISO from CTD PMID:36071497
- Mas1: IEP PMID:21963897
- Mdh2: IDA PMID:16786185
- Mir106b: ISO from CTD PMID:36071497
- Mir107: ISO from CTD PMID:36071497
- Mir125a: ISO from CTD PMID:36071497
- Mir126a: ISO from CTD PMID:36071497
- Mir140: ISO from CTD PMID:36071497
- Mir143: severity, ISO PMID:29728596
- Mir144: ISO from CTD PMID:36071497
- Mir145: ISO from CTD PMID:36071497 | disease progression, IEP PMID:28051023 | treatment, IEP PMID:32554856
- Mir148a: ISO from CTD PMID:36071497
- Mir150 (microRNA 150): ISO from CTD PMID:36071497
- Mir151: ISO from CTD PMID:36071497
- Mir15b: ISO from CTD PMID:36071497
- Mir17: ISO from CTD PMID:36071497
- Mir18a: ISO from CTD PMID:36071497
- Mir191: ISO from CTD PMID:36071497
- Mir193b: ISO from CTD PMID:36071497
- Mir195: ISO from CTD PMID:36071497
- Mir19a: ISO from CTD PMID:36071497
- Mir20a: ISO from CTD PMID:36071497
- Mir20b: ISO from CTD PMID:36071497
- Mir21: IEP PMID:19043405; ISO PMID:19043405; ISO from CTD PMID:36071497 | disease progression, ISO PMID:19043405 | treatment, ISO PMID:19043405
- Mir210: ISO from CTD PMID:36071497 | severity, ISO PMID:33783502
- Mir23a: ISO from CTD PMID:36071497
- Mir26b: ISO from CTD PMID:36071497
- Mir27a: IEP PMID:29373037
- Mir28: IEP PMID:29373037
- Mir301a: ISO from CTD PMID:36071497
- Mir30b: ISO from CTD PMID:36071497
- Mir30e: IEP PMID:25950484
- Mir326: ISO from CTD PMID:36071497
- Mir342: ISO from CTD PMID:36071497
- Mir34a: IEP PMID:29373037
- Mir3582: ISO from CTD PMID:28751527
- Mir361: ISO from CTD PMID:36071497
- Mir409: ISO from CTD PMID:36071497
- Mir423: ISO PMID:20185794
- Mir484: ISO from CTD PMID:36071497
- Mir494: ISO from CTD PMID:36071497
- Mir532: ISO from CTD PMID:36071497
- Mir93: ISO from CTD PMID:36071497
- Mir96: ISO from CTD PMID:36071497
- Mir98: ISO from CTD PMID:36071497
- Mir99b: ISO from CTD PMID:36071497
- Mirlet7g: ISO from CTD PMID:36071497
- Mirlet7i: ISO from CTD PMID:36071497
- Mme: IEP PMID:12383878
- Mmp1: IDA PMID:21866669; ISO PMID:12892382
- Mmp13: IEP PMID:10773234 | disease progression, IEP PMID:10773235
- Mmp14: disease progression, IEP PMID:10773235
- Mmp2: IEP PMID:10773234; ISO PMID:20606426 | severity, ISO PMID:16169329
- Mmp3: ISO PMID:20606426
- Mmp8: disease progression, IEP PMID:10773235
- Mmp9: IDA PMID:11342481; IEP PMID:17913382; ISO PMID:16952784; 1 more
- Mstn: IEP PMID:16968467; ISO from CTD PMID:16968467
- Mthfd2: ISO from CTD PMID:36071497
- Mtor: ISO PMID:20861467
- Mx1: ISO from CTD PMID:36071497
- Mybpc3 (myosin binding protein C3): ISO from ClinVar PMID:11499719
- Myh6: ISO from ClinVar PMID:23861362; ISO PMID:9410916 | treatment, IEP PMID:18088389
- Myh7: treatment, IEP PMID:18088389
- Myoc: ISO from CTD PMID:36071497
- Myocd: ISO PMID:19850880
- Myod1: treatment, IDA PMID:20060348
- Mypn: ISO from ClinVar PMID:22286171
- Ncam1: IEP PMID:19853610
- Nfe2l2: IEP PMID:29373037; ISO from CTD PMID:28373008
- Ngfr (nerve growth factor receptor): IEP PMID:16497176
- Nisch: ISO PMID:12021582
- Nme2: ISO PMID:11121795
- Nos1: IEP PMID:15466641; IEP PMID:23832698
- Nos1ap: IEP PMID:21831995
- Nos2 (nitric oxide synthase 2): IEP PMID:11790707; ISO from CTD PMID:19168511
- Nos3: ISO from CTD PMID:19168511 | treatment, IEP PMID:29351461
- Nox1: ISO from CTD PMID:20304815
- Nox4: ISO from CTD PMID:20304815
- Nppa: ISO from CTD PMID:11136700; ISO PMID:11421854; ISO PMID:2143809 | severity, ISO PMID:23566312 | treatment, IDA PMID:23931972
- Nppb: IEP PMID:1831369; ISO from CTD PMID:11136700; ISO PMID:11421854; 1 more | severity, ISO PMID:2143809
- Npr1: ISO PMID:17264312; ISO from CTD PMID:20881240; ISO PMID:9405681
- Nptxr: IEP PMID:16497176
- Npy: IEP PMID:17804485
- Nr3c1: treatment, IMP PMID:21737535
- Nr3c2: ISO from CTD PMID:15722665
- Nrg1: ISO from CTD PMID:19801490
- Nrip1: ISO from CTD PMID:22503866
- Ntm: treatment, ISO PMID:26312848
- Ntrk2: IEP PMID:20353035
- Ogdhl: ISO from CTD PMID:36071497
- Ogt: IEP PMID:22128088
- Olr1: ISO from CTD PMID:22352330
- Opa1: IEP PMID:19493956
- Oprk1: IEP PMID:26365878
- P2rx4: IEP PMID:16497176
- Pamr1: ISO from CTD PMID:28751527
- Parp1: treatment, IMP PMID:19443425
- Pck1: ISO from CTD PMID:26670611
- Pcmt1: ISO PMID:23647599
- Pde9a: severity, ISO PMID:33787083 | treatment, IMP PMID:28649129
- Pdgfra: ISO from CTD PMID:28347583
- Pdpk1: ISO from CTD PMID:19429709
- Pdyn: IEP PMID:26365878
- Pebp1: ISO from CTD PMID:26670611
- Pgf: IDA PMID:19327525
- Phf6: disease progression, ISO PMID:33779075
- Pik3cg: ISO from CTD PMID:12963636; ISO PMID:15936620
- Pkd1: ISO from ClinVar PMID:17582161
- Pkp2: ISO from ClinVar PMID:25741868
- Pla2g7: ISO PMID:16952920
- Plat: ISO from CTD PMID:22352330
- Plcd1: IDA PMID:11181012
- Pld2: IEP PMID:15601581
- Pln: treatment, IDA PMID:22947202; IDA PMID:22970977
- Pnpla2: ISO from CTD PMID:35218467
- Pomc: ISO from CTD PMID:3026683
- Pon1: ISO from CTD PMID:26670611
- Por: ISO from CTD PMID:36071497
- Postn (periostin): treatment, IMP PMID:15381649; ISO PMID:16414453
- Pparg: ISO from CTD PMID:26670611
- Ppargc1a: ISO from CTD PMID:19808358; ISO PMID:23297372; ISS from MouseDO | onset, ISO PMID:23342071
- Ppm1k: ISO from CTD PMID:36071497
- Ppp1ca: ISO PMID:12024026
- Ppp1cc: IEP PMID:26668322
- Ppp1r1a: ISO from CTD PMID:20071777
- Ppp2ca (protein phosphatase 2 catalytic subunit alpha): ISO PMID:14567976
- Prkaca (protein kinase cAMP-activated catalytic subunit alpha): ISO PMID:10830164
- Prkag2: ISO from ClinVar PMID:24033266
- Prkar2a: ISO PMID:10830164
- Prkar2b: ISO from CTD PMID:26670611
- Prkca: IEP PMID:17556659
- Prkcb: IEP PMID:12392998
- Prl: ISO from CTD PMID:18926768
- Pros1: ISO from ClinVar PMID:10077735
- Ptgis: treatment, IDA PMID:27802898
- Ptgs1: ISO from CTD PMID:20304815
- Ptgs2 (prostaglandin-endoperoxide synthase 2): ISO from CTD PMID:20304815
- Pth: ISO from CTD PMID:17162251; ISO PMID:21939825
- Ptprf: ISO from CTD PMID:28751527
- Rac1: IAGP PMID:12642504; ISO from CTD PMID:16155095
- Ramp2: IEP PMID:12623952
- Rapgef3: ISO PMID:18323524
- Rbfox2: ISO PMID:25753418
- Rbm10: IEP PMID:30257214
- Rbm20: ISO from ClinVar PMID:25741868
- Rbp4: ISO from CTD PMID:26670611 | treatment, ISO PMID:22785609
- Ren: ISO from CTD PMID:1647690 | exacerbates, ISO PMID:17526990
- Retn: ISO PMID:22240747; ISO from CTD PMID:26670611
- Rnls: IEP PMID:21297953
- Rock2: ISO from CTD PMID:29394407
- Rpph1: severity, ISO PMID:27317124
- Rrad: ISO PMID:18056528
- Rsad2: ISO from CTD PMID:36071497
- Ryr1: ISO PMID:29593014
- Ryr2: IDA PMID:16483256; ISO from ClinVar PMID:25741868
- Scd: ISO from CTD PMID:26670611
- Scn5a: IEP PMID:19584134; ISO from ClinVar PMID:25741868
- Scn8a: IEP PMID:19584134
- Scnn1b: IEP PMID:26297031
- Scnn1g: IEP PMID:26297031
- Selp: IEP PMID:19193626
- Serpinc1: ISO from ClinVar PMID:17849067
- Serpine1: ISO from CTD PMID:22352330
- Sirt1: ISO from CTD PMID:24535859
- Sirt3 (sirtuin 3): IEP PMID:22155497
- Slc22a5: treatment, IEP PMID:22796714
- Slc2a4 (solute carrier family 2 member 4): severity, ISO PMID:18778861
- Slc6a4: ISO PMID:17307423
- Slc8a1: IEP PMID:17536604
- Slc9a1: ISO PMID:18776042; ISO from CTD PMID:19027022
- Smc1a: disease progression, ISO PMID:33779075
- Snca (synuclein alpha): ISO from CTD PMID:36071497
- Sod1 (superoxide dismutase 1): ISO from CTD PMID:20304815
- Sod2: ISO from CTD PMID:16105639; ISS from MouseDO
- Sod3 (superoxide dismutase 3): ISO from CTD PMID:20304815
- Sox2: IMP PMID:34321385
- Sox4: ISO from CTD PMID:29394407
- Sphkap: ISO from CTD PMID:36071497
- Sra1: severity, ISO PMID:27317124
- Srf: ISO PMID:11893590
- Sri: IEP PMID:12754254; IEP PMID:20945956
- Srsf2: disease progression, ISO PMID:33779075
- Stat3: ISO from CTD PMID:36071497
- Tbx19: ISO from ClinVar PMID:25741868
- Tbx20 (T-box transcription factor 20): ISO from CTD PMID:29394407
- Th (tyrosine hydroxylase): IEP PMID:21287352; ISO PMID:7715703
- Timp1: IEP PMID:10773234
- Timp2: IEP PMID:10773234
- Timp4: IEP PMID:10773234
- Tlr2: ISO from CTD PMID:29959987
- Tmem71: ISO from CTD PMID:36071497
- Tnf: IEP PMID:28939262; ISO from CTD PMID:15135663; ISS from MouseDO | severity, ISO PMID:11100001 | treatment, IMP PMID:11668085; IMP PMID:15210453
- Tnfrsf11b: IEP PMID:15883214
- Tnfrsf1a: ISO from CTD PMID:16360360
- Tnfrsf1b (TNF receptor superfamily member 1B): ISO PMID:21135513
- Tnni3: ISO from ClinVar PMID:12707239
- Tnnt2: ISO from CTD PMID:12322705
- Tomm70: IDA PMID:24395194; ISO PMID:25022898
- Tp53 (tumor protein p53): ISO from CTD PMID:21284947
- Trpm4 (transient receptor potential cation channel, subfamily M, member 4): ISO from CTD PMID:33594499
- Ttn: ISO from ClinVar PMID:23861362
- Ttr (transthyretin): ISO from ClinVar PMID:1355416
- Tubb5: ISO from CTD PMID:16155095
- Txnrd1: ISO from CTD PMID:36071497
- Ucn: ISO PMID:19808377
- Ucn2 (urocortin 2): ISO PMID:12076554; ISO from CTD PMID:16330704
- Ucp1: ISO from CTD PMID:26670611
- Ucp2: IEP PMID:20193183; IEP PMID:20809120
- Ucp3: IEP PMID:20809120
- Uts2: ISO PMID:12791592 | severity, ISO PMID:16364499
- Vcl: ISO from ClinVar PMID:24033266
- Vegfa: ISO from CTD PMID:15732037
- Vwf: ISO from CTD PMID:22352330
- Xaf1: ISO from CTD PMID:36071497
- Xdh: ISO from CTD PMID:19933411
- Yy1: ISO PMID:12754214
- Zeb2-as1: ISO from CTD PMID:36071497
- Zfpm2: exacerbates, ISO PMID:18658259

Genes annotated directly: ISS from MouseDO (5):
Med1, Csrp3, Cxcr4, Mtpn, Calr

Shown not to apply (1):
- Gnaq : no association, ISO PMID:17720980

Further genes annotated to more specific terms (132):
Adora1, Hdac5, Tbck, Plpp3, Tnfsf4, Mff, Vip, Gja1, Cftr, Fndc5, Dsc2, Acvrl1, Kcnn2, Nnmt, Nebl, Pik3ip1, Plxnd1, Gas5, Bmpr2, Sfrp1, Itpr1, Cdc25b, Pik3ca, Ins1, Epn3,
Idh2, Kcnk3, Cacnb2, Mylk, Kank2, F2, Kng2, Mir141, Akt1, Il27, Abcc8, Cxcl1, Myl2, Trim63, Mir125b2, Wdr45, Cast, Atp13a3, Ms4a6a, Tmem43, Tnfrsf12a, Trdn, Itln1, Bmpr1b, Tlr4,
Apob, Elk3, Hcn4, Cav1, Tbx4, Ndufb5, Prkaa2, Scn10a, Capns1, Slc25a4, Sirt6, Mettl14, Gaa, Ckm, Acsl3, Cxcl12, Itgb3, Igf2r, Rfc1, Col8a1, Hspa1b, Ccl5, Sp4, Fgfr2, Cx3cl1,
Cps1, Klf9, Slc9a3, Spop, Cyrib, Zfp532, Kng1, Ptpn3, Fxyd3, Sox17, Fbxo32, Mfn1, Ubiad1, Fibin, Adra2b, Hdac4, Aldh2, Adora2a, Kcnj2, Ift122, Slmap, Akip1, Adra1d, Hdac1, Ctnnb1,
Nupr1, Atg7, Dsg2, Mfn2, Id1, Foxf1, Creg1, Gpd1l, Sipa1l1, Ptp4a2, Col4a1, Ppa2, Aqp1, Acacb, Vdac1, Cacna2d1, Bmp10, Jup, Smad9, Hspa1a, Adcy5, Fhl1, Atm, Havcr1, Dkk3,
Dsp, Il18, Ckb, Myom2, Mir761, Bmpr1a, Col6a1

Identifier: DOID:6000
Synonyms: Cardiac Failure; CHF; congestive cardiac failure; congestive heart disease; Heart Decompensation; Heart Failure
Parent terms: is a heart disease
Child terms with annotated genes: cardiac arrest (63); Cor pulmonale (36); Cardiac Edema (3); Paroxysmal Dyspnea (1); Ventricular Dysfunction (73); Cardio-Renal Syndrome (3); systolic heart failure (6); diastolic heart failure (35)
